Organism: Mus musculus
Source: miEAA, GO Annotations indirect mature

microRNAs (3):
mmu-miR-1903, mmu-miR-207, mmu-miR-34a-5p

microRNA set: urate transport (GO:0015747)
